Organism: Bos taurus
Source: Gene Ontology annotations
Aspect: biological process
Evidence codes: IEA electronic annotation; ISS sequence or structural similarity

Genes annotated directly (2):
- RNASEK (ribonuclease K): involved in, ISS
- TMEM9 (transmembrane protein 9): involved in, IEA

GO term: endosomal lumen acidification
Any process that reduces the pH of the endosomal lumen, corresponding to an increase in hydrogen ion concentration.
Identifier: GO:0048388
Parent terms: is a intracellular pH reduction; part of endosome organization
